# distal arthrogryposis type 2B3

Organism: Rattus norvegicus
Source: Alliance of Genome Resources disease annotations
Evidence codes: IEA electronic annotation

A distal arthrogryposis type 2B that has material basis in heterozygous mutation in the MYH3 gene on chromosome 17p13.1.

Associated genes (7):
- Myh15 (myosin, heavy chain 15): implicated via orthology, IEA based on Mhc (Dme)
- Myh13 (myosin heavy chain 13): implicated via orthology, IEA based on Mhc (Dme)
- Myh4 (myosin heavy chain 4): implicated via orthology, IEA based on Mhc (Dme)
- Myh3 (myosin heavy chain 3): implicated via orthology, IEA based on MYH3 (Hsa), Mhc (Dme)
- Myh7 (myosin heavy chain 7): implicated via orthology, IEA based on Mhc (Dme)
- Myh7b (myosin heavy chain 7B): implicated via orthology, IEA based on Mhc (Dme)
- Myh6 (myosin heavy chain 6): implicated via orthology, IEA based on Mhc (Dme)

Identifier: DOID:0111602
Synonyms: DA2B3; distal arthrogryposis type 2B3 (Sheldon-Hall)
Parent terms: is a autosomal dominant disease; is a distal arthrogryposis type 2B
